Organism: Homo sapiens
Source: DisGeNET, curated associations
Class: Disease or Syndrome

Associated genes (11):
- AGT (angiotensinogen): score 0.30; CTD; 1 papers
- APOE (apolipoprotein E): score 0.30; CTD; 1 papers
- FASLG (Fas ligand): score 0.30; CTD; 1 papers
- GSTP1 (glutathione S-transferase pi 1): score 0.30; CTD; 1 papers
- HMOX1 (heme oxygenase 1): score 0.30; CTD; 1 papers
- PLAU (plasminogen activator, urokinase): score 0.30; CTD; 1 papers
- PODXL (podocalyxin like): score 0.30; CTD; 1 papers
- CCL2 (C-C motif chemokine ligand 2): score 0.30; CTD; 1 papers
- TP53 (tumor protein p53): score 0.30; CTD; 1 papers
- CD163 (CD163 molecule): score 0.30; CTD; 1 papers
- MRAS (muscle RAS oncogene homolog): score 0.30; CTD; 1 papers

Disease: Internal Carotid Artery Diseases
UMLS: C0750986
